Organism: Caenorhabditis elegans
Source: Gene Ontology annotations
Aspect: cellular component
Evidence codes: IBA biological aspect of ancestor; IDA direct assay

Genes annotated directly (2):
- rnt-1: part of, IDA PMID:17933794; IDA PMID:18158917
- bro-1: part of, IDA PMID:17933794; IDA PMID:18158917; IBA

GO term: core-binding factor complex
A heterodimeric transcription factor complex that contains an alpha subunit (Runx1, Runx2 or Runx3 in human) that binds DNA and a non-DNA-binding beta subunit (CBFbeta), and binds to a consensus sequence 5'-YGYGGTY-3' found in several enhancers and promoters; the beta subunit enhances the DNA binding of the alpha subunit.
Identifier: GO:0016513
Synonyms: CBF complex
Parent terms: is a RNA polymerase II transcription regulator complex
